Organism: Caenorhabditis elegans
Source: WormBase phenotype annotations

Genes whose perturbation gives this phenotype (5):
- C02C6.16: (allele) WBPaper00031805
- dyn-1 (Dynamin): (allele) WBPaper00031805
- sand-1 (Vacuolar fusion protein MON1 homolog): (allele) WBPaper00036059
- vps-18 (Vacuolar protein sorting-associated protein 18 homolog): (allele) WBPaper00032272
- Y41G9A.5 (Prion-like-(Q/N-rich)-domain-bearing protein): (allele) WBPaper00036059

Phenotype: cell corpse digestion variant
The degradation of genomic and or cellular material of the corpse does not occur at the same rate or under the same conditions as observed in control animals undergoing cell death.
Identifier: WBPhenotype:0001808
Parent terms: is a engulfment variant
